laminin complex (GO:0043256)
Rattus norvegicus, miEAA, GO Annotations indirect mature

microRNAs (2):
rno-miR-9a-5p, rno-miR-29a-3p
